Organism: Caenorhabditis elegans
Source: WormEnrichr library PPI Hubs BioGRID 2018
Set type: interaction partners of the named gene

Genes (9):
atn-1, cdc-37, egg-3, egg-4, egg-5, hpo-40, kin-10, kle-2, smo-1

Set: mbk-2
